Organism: Homo sapiens
Source: Harmonizome dataset GeneRIF Biological Term Annotations
Set type: biological term
Association: gene-biological term associations from literature-supported statements describing functions of genes
Measurement: association by literature curation

Genes (11):
CAGE1, DDX53, HDAC2, HSPD1, HSPE1, MB, MIR200B, PTK2, RHO, TP53, ZDHHC17

Gene list: cage
Cap analysis gene expression (CAGE) is an experimental process which allows high-throughput identification of sequence tags corresponding to 5′ ends of mRNA at the cap sites and the identification of the transcriptional starting point (TSP). (Experimental Factor Ontology, EFO_0004181)
